ASCL1 (achaete-scute family bHLH transcription factor 1)
Homo sapiens, ChEA3, ARCHS4 co-expression library

Content: the 300 genes whose expression follows the factor's most closely across public RNA-seq samples

Co-expressed genes (300):
HPRT1, IL23A, GUSB, RUNX3, AIRE, PTBP1, PTBP1P, PTBP2, IFIT1, IFIT1B, RUNX1, TLR10, ADCY10, PPID, NOX4, KLF15, GUSBP6, PIWIL3, RXFP2, MYC, LRGUK, AAAS, GUSBP8, IL36B, IL1RAPL2,
IL36R, YWHAZ, DAZ4, AIM2, IL36A, HMGB1P10, TACR3, IFNG, CFTRP3, HPRT1P2, SCN8A, TEX11, KLHL10, SCN3A, TIMD4, CATSPER4, TGIF2LY, ZPBP, PRYP3, SLC26A5, AKAP3, PIWIL1, SCN1A, DLL1, CCDC39,
RBMXP2, FHL5, MAGEA9B, ATG16L1, IL1R2, CDY1, PRYP4, AURKC, XKRY, CDY2A, CSMD1, RTL4, H2BW1, RPS4Y2, RHOXF1, TBL1YP1, PHB1P11, XKRYP7, CT55, BPY2, BPY2B, BPY2C, SOHLH1, DLX2, TRAF6P1,
CATSPER1, CYP4F11, SPTBN4, HMGB3P11, SHBG, IL37, DNAH7, DLX1, IL1RAPL1, ACTL6B, HSPE1P27, OTOG, TGIF2LX, ATG7, PIK3C3, IL18RAP, LHCGR, NMTRS-TGA3-1, IGHD1-1, IGHD1-14, IGHD1-20, IGHD1-26, IGHD1-7, IGHD1OR15-1A, IGHD1OR15-1B,
IGHD2-21, IGHD4-11, IGHD4-17, IGHD4-23, IGHD4-4, IGHD4OR15-4A, IGHD4OR15-4B, IGHD5-12, IGHD5-18, IGHD5-24, IGHD5-5, IGHD5OR15-5A, IGHD5OR15-5B, IGHD6-13, IGHD6-19, IGHD6-25, IGHD6-6, IGHD7-27, IGHVIII-22-2, TRBD1, TRDD1, TRDD2, TRDD3, TRIM60P10Y, ELOCP4,
TSPY21P, IGHD3OR15-3A, IGHD3OR15-3B, KRTAP5-14P, ELOCP13, YWHAEP2, MTND3P3, TSPY16P, CCDC40, IGHD2OR15-2A, IGHD2OR15-2B, IL1RAP, DSCR4, ELOCP9, CDY8P, MTND3P20, TPM3P1, DLL3, COBL, CSPG4P5, TECTA, CATSPER2P1, RD3, IGKV2D-36, ELOCP10,
ELOCP34, MBOAT1, F8A2, DMRT1, PIWIL2, CRIPTOP1, CRB1, USP9YP24, BRK1P2, DNAI1, CKB, SCN4B, IGHVII-67-1, EN1, ZNF148, MDM2, TAF7L, PTPRQ, ACSF3, SLC26A8, MTHFD2P1, UBE2V1P7, IL33, ELOCP17, SCN2B,
ARGFX, POU3F3, RBMY2UP, SCN2A, RAD51D, KCNC1, IL9RP3, USP46, DLX5, KCNQ3, TCF12, CATSPER3, SIRT4, CYP21A1P, CHD7, CSNK2A3, ABHD17AP7, MAP1LC3A, DDX25, DMBT1L1, DRC7, OLA1, SLITRK2, IL18R1, ELOCP11,
ELOCP16, NFASC, TBL1Y, DNAH11, POU3F4, KRT222, ANK3, FMR1, STRC, NOXRED1, IGHV1OR16-2, NKX2-1, MAGED4B, HELT, SOX11, OAZ3, DNAH5, RPS21P8, LRTM1, IGHVII-49-1, SOX6, ZDHHC22, IL33R, IRAK4, IGKJ3,
PDGFA, IGLV3-31, NME2P1, NRCAM, USH2A, TUBA1A, SYT5, TUBB3, CD38, BTG4P1, IGFL2, TSSK4, BCAN, FXYD6, EMX2, TUBB2B, TAGLN3, CLRN1, SYT6, PAK1, CATSPER2, CRMP1, MEI1, MAGED1, SOX4,
RCN2, PFN2, SYT11, BCDIN3D, RMDN2, PCBP4, RERE, PKD1L1, MLLT11, KANSL2, GSX2, GRXCR1, DPYSL5, CASP1, POU3F2, ZNF414, SLC25A29, GRM3, UBTFL9, GRIK3, IGKV2D-38, SOX1, BRD1, MACROH2A2, OLIG1,
TMPRSS3, CACFD1, CNTNAP2, ATAT1, SLC52A3, HSFY1, MAGED4, SMAP1, TMSB15A, SERF1A, ZNF462, RPL12, IGHVIII-5-1, PCDHB2, SLC52A1, MAP2, DNAJC18, FOXG1, DPYSL4, GFOD2, NKAIN4, HMGN1P34, CBFA2T2, TAS1R1, GSTA4
